Compounds and their targets, DGIdb
Organism: Homo sapiens
Each line gives the genes, then the name.

FPR2 (agonist; GuideToPharmacology) -> [125I-TYR]AC2-26
FPR2 (agonist; GuideToPharmacology) -> SCKβ8-1
FPR2 (agonist; GuideToPharmacology) -> UPAR FRAGMENT
FPR2 (agonist; GuideToPharmacology) -> 1R-11
FPR2 (agonist; GuideToPharmacology) -> F PEPTIDE
FPR2 (agonist; GuideToPharmacology) -> MHC BINDING PEPTIDE
FPR2 (agonist; GuideToPharmacology); GPR32 (agonist; GuideToPharmacology) -> LXA4
FPR2 (agonist; GuideToPharmacology); P2RX7 (modulator; GuideToPharmacology) -> LL-37
FPR2 (inhibitor; GuideToPharmacology) -> QUIN-C7
FPR2 (inhibitor; GuideToPharmacology) -> FPRL1-INHIBITOR PROTEIN
FPR2 (inhibitor; GuideToPharmacology) -> COMPOUND 1754-31 [PMID: 23788657]
FPR2 (inhibitor; GuideToPharmacology) -> ISOPROPYLUREIDO-FLFLF
FPR2 (inhibitor; GuideToPharmacology); FPR3 (inhibitor; GuideToPharmacology) -> WRWWWW
FPR2 (modulator; GuideToPharmacology) -> PBP10
FPR3 (agonist; GuideToPharmacology) -> F2L-[125I]TYR
FPR3 (agonist; GuideToPharmacology) -> F2L
FPR3 (agonist; GuideToPharmacology); FPR1 (agonist; GuideToPharmacology); FPR2 (agonist; GuideToPharmacology) -> WKYMVM
FPR3 (agonist; GuideToPharmacology); FPR1 (agonist; GuideToPharmacology); FPR2 (agonist; GuideToPharmacology) -> ANNEXIN I-(2-26)
FPR3 (agonist; GuideToPharmacology); FPR1 (agonist; GuideToPharmacology); FPR2 (agonist; GuideToPharmacology) -> FMET-MET-TYR-ALA-LEU-PHE
FPR3 (agonist; GuideToPharmacology); FPR2 (agonist; GuideToPharmacology) -> HUMANIN
FPR3 (agonist; GuideToPharmacology); FPR2 (agonist; GuideToPharmacology) -> HP(2-20)
FSCN1 (TTD) -> NP-G2-044
FSHB (TTD) -> AKP-501
FSHR (TEND, TdgClinicalTrial); LHCGR (agonist; ChEMBL, TEND, TTD, TdgClinicalTrial) -> CHORIOGONADOTROPIN ALFA
FSHR (TdgClinicalTrial) -> FSH-GEX
FSHR (agonist; ChEMBL, GuideToPharmacology, PharmGKB, TEND, TTD, TdgClinicalTrial); LHCGR (agonist; ChEMBL, TEND, TdgClinicalTrial); FSHB (TTD) -> UROFOLLITROPIN
FSHR (agonist; ChEMBL, TdgClinicalTrial) -> CORIFOLLITROPIN ALFA
FSHR (agonist; GuideToPharmacology) -> [125I]FSH (HUMAN)
FSHR (inhibitor; GuideToPharmacology) -> FSH DEGLYCOSYLATED α/β
FST (NCI); BAX (NCI) -> RECOMBINANT INHIBIN
FTH1 (TTD) -> FERRITARG P
FTO (inhibitor; ChEMBL); ABCB1 (NCI) -> BISANTRENE
FURIN (TTD) -> US9266828, C
FURIN (TTD) -> US9266828, E
FURIN (TTD) -> US9266828, B
FURIN (inhibitor; GuideToPharmacology) -> MI-1148
FUT3 (TTD) -> HU3S193
FUT4 (TTD) -> 99mTc-fanolesomab
FZD1 (DTC) -> GNF-PF-3411
FZD1 (DTC) -> TCMDC-124051
